Organism: Caenorhabditis elegans
Source: Alliance of Genome Resources disease annotations
Evidence codes: IEA electronic annotation

Associated genes (1):
- vps-41 (Vacuolar protein sorting-associated protein 41 homolog): implicated via orthology, IEA based on VPS41 (Hsa)

Disease: autosomal recessive spinocerebellar ataxia 29
An autosomal recessive cerebellar ataxia characterized by delayed motor development in early infancy followed by difficulty walking due to an ataxic gait or inability to walk, hypotonia, and variably impaired intellectual development that has material basis in homozygous or compound heterozygous mutation in the VPS41 gene on chromosome 7p14.
Identifier: DOID:0070410
Synonyms: Barakat-van Ham-Kaya syndrome; BAVAHAKA; NEDHCA; neurodevelopmental disorder with hypotonia and cerebellar ataxia; SCAR29
Parent terms: is a autosomal recessive cerebellar ataxia
